Organism: Homo sapiens
Source: Probes & Drugs

Targets (4):
- FFP: biochemical pActivity 5.05
- FTL (ferritin light chain): biochemical pActivity 4.25
- KIF11 (kinesin family member 11): biochemical pActivity 6.51
- MAPT (microtubule associated protein tau): biochemical pActivity 4.35

Compound: S-TRITYL-L-CYSTEINE
